Organism: Homo sapiens
Source: Harmonizome dataset GO Biological Process Annotations 2025
Set type: biological process
Association: gene-biological process associations from curated gene annotations
Measurement: association by literature curation

Genes (7):
MSRB2 FN3K MSRB1 MSRB3 MSRA PCMT1 PARK7

Set: protein repair
The process of restoring a protein to its original state after damage by such things as oxidation or spontaneous decomposition of residues. (Gene Ontology, GO_0030091)
Link: http://amigo.geneontology.org/amigo/term/GO:0030091
